# ACGUAGU

Organism: Mus musculus
Source: miEAA, miRBase Seed family mature

microRNAs (1):
- mmu-miR-471-5p
